GO term: cellular detoxification
Species: Gallus gallus
Database: Gene Ontology annotations
Description: Any process carried out at the cellular level that reduces or removes the toxicity of a toxic substance. These may include transport of the toxic substance away from sensitive areas and to compartments or complexes whose purpose is sequestration of the toxic substance.
Identifier: GO:1990748
Parent terms: is a cellular process; is a detoxification; part of cellular response to toxic substance
Child terms with annotated genes: cellular detoxification of nitrogen compound (3); cellular oxidant detoxification (53); toxic metabolite repair (5); cellular detoxification of aldehyde (10); cellular detoxification of metal ion (4)
Aspect: biological process
Evidence codes: IBA biological aspect of ancestor; IDA direct assay; IEA electronic annotation

Genes annotated directly (2):
- LANCL1 (LanC like 1): involved in, IBA; IEA
- CYP1A2 (cytochrome P450, family 1, subfamily A, polypeptide 2): involved in, IDA (has input T-2 Toxin) PMID:23702848

Genes annotated directly: involved in, IEA (6):
- RAB40B (RAB40B, member RAS oncogene family)
- AQP8 (aquaporin 8)
- SLC29A4 (solute carrier family 29 member 4)
- RAB7L1 (RAB7, member RAS oncogene family-like 1)
- AIFM2 (apoptosis inducing factor, mitochondria associated 2)
- FABP1 (fatty acid binding protein 1)

Further genes annotated to more specific terms (73):
- MGST2 (microsomal glutathione S-transferase 2)
- ALDH1A1 (aldehyde dehydrogenase 1 family member A1)
- HAGHL (hydroxyacylglutathione hydrolase like)
- TP53INP1 (tumor protein p53 inducible nuclear protein 1)
- PARK7 (Parkinsonism associated deglycase)
- TXNRD1 (thioredoxin reductase 1)
- HAGH (hydroxyacylglutathione hydrolase)
- PXDN (peroxidasin)
- RDH11 (retinol dehydrogenase 11 (all-trans/9-cis/11-cis))
- PCMTD2 (protein-L-isoaspartate (D-aspartate) O-methyltransferase domain containing 2)
- PTGS2 (prostaglandin-endoperoxide synthase 2)
- CP (ceruloplasmin)
- ADAL (adenosine deaminase like)
- TXNRD2 (thioredoxin reductase 2)
- PDDC1 (Parkinson disease 7 domain containing 1)
- A0A8V0XPS2
- CLIC2 (chloride intracellular channel 2)
- GPX4 (glutathione peroxidase 4)
- SLC39A8 (solute carrier family 39 member 8)
- GPX1 (glutathione peroxidase 1)
- GPX2 (glutathione peroxidase 2)
- ESD (esterase D)
- MGST1 (microsomal glutathione S-transferase 1)
- GSTK1 (glutathione S-transferase kappa 1)
- APOA4 (apolipoprotein A4)
- TXNRD3 (thioredoxin reductase 3)
- ATP7B (ATPase copper transporting beta)
- UBIAD1 (UbiA prenyltransferase domain containing 1)
- MB (myoglobin)
- ALDH2 (aldehyde dehydrogenase 2 family member)
- NQO1 (NAD(P)H quinone dehydrogenase 1)
- SLC11A1 (solute carrier family 11 member 1)
- SESN2 (sestrin 2)
- ADK (adenosine kinase)
- SESN1 (sestrin 1)
- PRDX6 (peroxiredoxin 6)
- SUCLG1 (succinate-CoA ligase alpha subunit)
- PRDX4 (peroxiredoxin 4)
- NXN (nucleoredoxin)
- GPX7 (glutathione peroxidase 7)
- LOC107050492 (glutathione S-transferase 2-like)
- PRXL2A (peroxiredoxin like 2A)
- GPX8 (glutathione peroxidase 8 (putative))
- LTC4S (leukotriene C4 synthase)
- TST (thiosulfate sulfurtransferase)
- PRDX3 (peroxiredoxin 3)
- PRDX1 (peroxiredoxin 1)
- GPX3 (glutathione peroxidase 3)
- NOS3 (nitric oxide synthase 3)
- GSTO2 (glutathione S-transferase omega 2)
- GSTA3 (glutathione S-transferase alpha 3)
- GBE (globin E)
- SELENOT (selenoprotein T)
- MGST3 (microsomal glutathione S-transferase 3)
- SOD2 (superoxide dismutase 2, mitochondrial)
- PNKD (paroxysmal nonkinesigenic dyskinesia)
- PGP (phosphoglycolate phosphatase)
- SOD1 (superoxide dismutase 1, soluble)
- GSR (glutathione-disulfide reductase)
- CCS (copper chaperone for superoxide dismutase)
- HEPH (hephaestin)
- CYGB (cytoglobin)
- LPO (lactoperoxidase)
- SRXN1 (sulfiredoxin 1)
- TPO (thyroid peroxidase)
- EPX (eosinophil peroxidase)
- DUOX1 (dual oxidase 1)
- AKR1A1 (aldo-keto reductase family 1 member A1)
- CAT (catalase)
- SOD3 (superoxide dismutase 3, extracellular)
- PTGS1 (prostaglandin-endoperoxide synthase 1 (prostaglandin G/H synthase and cyclooxygenase))
- ABCB6 (ATP binding cassette subfamily B member 6)
- MTARC1 (mitochondrial amidoxime reducing component 1)
